positive regulation of carbohydrate metabolic process
Mus musculus, Gene Ontology annotations

Any process that activates or increases the frequency, rate or extent of the chemical reactions and pathways involving carbohydrate.

Identifier: GO:0045913
Synonyms: positive regulation of carbohydrate metabolism; up regulation of carbohydrate metabolic process; up-regulation of carbohydrate metabolic process; upregulation of carbohydrate metabolic process
Parent terms: is a regulation of carbohydrate metabolic process; is a positive regulation of metabolic process
Regulates: positively regulates carbohydrate metabolic process
Child terms with annotated genes: positive regulation of glucose metabolic process (72); positive regulation of glycolytic process (29); positive regulation of inositol phosphate biosynthetic process (16); positive regulation of hyaluronan biosynthetic process (5)
Aspect: biological process
Evidence codes: IEA electronic annotation

Genes annotated directly (1):
- Src (src proto-oncogene, non-receptor tyrosine kinase): involved in, IEA

Further genes annotated to more specific terms (111):
Wdr5, Ppara, Hif1a, App, Zbtb20, Ntsr1, Slc45a3, Egf, Gck, Mup1, Creb1, Gpd1, Akt1, Cd36, Ins1, Prkag2, Mup3, P2rx7, Phkg2, Hnf4a, Prxl2c, Ddb1, Nfkb1, Ptger4, Igf2,
Mup4, Hmgb1, Supt20, Ppp1r3g, Irs1, Ctdspl2, Sirt1, Mup11, Tox4, Mup2, Insr, Dgat2, Tcf7l2, Ppp1r3b, Gcg, Stk11, Kat2b, Cry1, Arpp19, Myc, Pth, Ppp1ca, Pth1r, Irs2, Ifng,
Mas1, Ppargc1a, Prkaa2, Nnmt, Sirt7, Ptafr, Igf1, Mtor, Pmaip1, Uchl1, Rptor, Dyrk2, P2ry6, Ptpn2, Sirt6, Cd244a, Avpr1b, Gapdhs, Pfkfb1, Adcy10, Slc25a12, Ppp2ca, Gpt, Ppp1r3e, Sorbs1,
Gpld1, Ppp4r3b, Ppp4r3a, Myh9, Pou1f1, Prkaca, P2ry1, Foxo1, Rgn, Kat2a, Pdgfb, Has2, Adra1b, Psen1, Phkb, Lhcgr, Arnt, Htr2a, Gper1, Ins2, Mlxipl, Prkag1, Epm2aip1, Prkaa1, Akt2,
Esrrb, C1qtnf2, Plcd1, Adcyap1r1, Oprm1, Snca, Mup5, Slc4a4, Mlst8, Phka1, Prkag3
